Organism: Homo sapiens
Source: Enrichr library DSigDB
Set type: genes related to a drug: targets, kinase assay hits, perturbation signatures and literature links
Resource: http://tanlab.ucdenver.edu/DSigDB/DSigDBv1.0/

Genes (11):
- AKR1C4 (aldo-keto reductase family 1 member C4)
- AR (androgen receptor)
- CYP1A2 (cytochrome P450 family 1 subfamily A member 2)
- CYP2C19 (cytochrome P450 family 2 subfamily C member 19)
- CYP2D6 (cytochrome P450 family 2 subfamily D member 6 (gene/pseudogene))
- CYP3A4 (cytochrome P450 family 3 subfamily A member 4)
- ESR1 (estrogen receptor 1)
- NFE2L2 (NFE2 like bZIP transcription factor 2)
- NR3C1 (nuclear receptor subfamily 3 group C member 1)
- RXRA (retinoid X receptor alpha)
- TDP1 (tyrosyl-DNA phosphodiesterase 1)

Gene list: testosterone TTD 00011400
